Structure: muscle of upper vagina
Species: Mus musculus
Database: Alliance of Genome Resources curated wild-type expression
Description: The muscle of upper vagina (syn: muscular layer of upper part of vagina) (TS:24-TS:27) is the smooth muscle layer of the upper vagina. Marked by Crabp1 at E17 (Abler et al, 2011) and alpha smooth muscle actin and gamma smooth muscle actin.
Identifier: EMAPA:29055
Parent terms: is a female lower urogenital tract muscle; part of upper vagina; part of muscle of vagina
Aspect: anatomical structure

Genes expressed here (43):
- Wnt11 (WNT family member 11): (TS25, RNA in situ)
- Wnt5b (WNT family member 5B): (TS25, RNA in situ)
- Ilf3 (interleukin enhancer binding factor 3): (TS25, RNA in situ); (TS25, RNA in situ) PMID:21905163
- Wnt3a (WNT family member 3A): (TS25, RNA in situ)
- Mbd4 (methyl-CpG binding domain protein 4): (TS25, RNA in situ) PMID:23920106
- Rspo3 (R-spondin 3): (TS25, RNA in situ)
- Itga4 (integrin alpha 4): (TS25, RNA in situ)
- Fgf10 (fibroblast growth factor 10): (TS25, RNA in situ) PMID:21905163; (TS25, RNA in situ)
- Dnmt3b (DNA methyltransferase 3B): (TS26, RNA in situ); (TS27, RNA in situ); 2 more
- Kdm1a (lysine (K)-specific demethylase 1A): (TS24, RNA in situ); (TS25, RNA in situ); 2 more
- Amhr2 (anti-Mullerian hormone type 2 receptor): (TS25, RNA in situ) PMID:21905163; (TS25, RNA in situ)
- Apobec2 (apolipoprotein B mRNA editing enzyme, catalytic polypeptide 2): (TS25, RNA in situ) PMID:23920106
- Axin2 (axin 2): (TS25, RNA in situ)
- Dnmt3a (DNA methyltransferase 3A): (TS26, RNA in situ); (TS24, RNA in situ); 4 more
- Rspo4 (R-spondin 4): (TS25, RNA in situ)
- Apobec3 (apolipoprotein B mRNA editing enzyme, catalytic polypeptide 3): (TS25, RNA in situ) PMID:23920106
- Tet1 (tet methylcytosine dioxygenase 1): (TS25, RNA in situ) PMID:23920106
- Actg2 (actin, gamma 2, smooth muscle, enteric): (TS25, RNA in situ) PMID:21905163
- Ung (uracil DNA glycosylase): (TS25, RNA in situ) PMID:23920106
- Acta2 (actin alpha 2, smooth muscle, aorta): (TS25, immunohistochemistry) PMID:21936019; (TS25, RNA in situ) PMID:21905163; 1 more
- Krt20 (keratin 20): (TS25, RNA in situ); (TS25, RNA in situ) PMID:21905163
- Adgre1 (adhesion G protein-coupled receptor E1): (TS25, RNA in situ); (TS25, RNA in situ) PMID:21905163
- Sox10 (SRY (sex determining region Y)-box 10): (TS25, RNA in situ) PMID:21905163; (TS25, RNA in situ)
- Pelo (pelota mRNA surveillance and ribosome rescue factor): (TS25, RNA in situ); (TS25, RNA in situ) PMID:21905163
- Ebf3 (early B cell factor 3): (TS25, RNA in situ); (TS25, RNA in situ) PMID:21905163
- Wnt9a (WNT family member 9A): (TS25, RNA in situ)
- Pms2 (PMS1 homolog2, mismatch repair system component): (TS25, RNA in situ) PMID:23920106
- Ror1 (receptor tyrosine kinase-like orphan receptor 1): (TS25, RNA in situ) PMID:21905163; (TS25, RNA in situ)
- Rac1 (Rac family small GTPase 1): (TS25, RNA in situ); (TS25, RNA in situ) PMID:21905163
- Aicda (activation-induced cytidine deaminase): (TS25, RNA in situ) PMID:23920106
- Wt1 (WT1 transcription factor): (TS25, RNA in situ); (TS25, RNA in situ) PMID:21905163
- Lrp5 (low density lipoprotein receptor-related protein 5): (TS25, RNA in situ) PMID:21905163; (TS25, RNA in situ)
- Cd34 (CD34 antigen): (TS27, RNA in situ); (TS25, RNA in situ)
- Tet2 (tet methylcytosine dioxygenase 2): (TS25, RNA in situ) PMID:23920106
- Wnt5a (WNT family member 5A): (TS25, RNA in situ)
- Dnmt1 (DNA methyltransferase 1): (TS25, RNA in situ); (TS25, RNA in situ) PMID:21905163; 3 more
- Tdg (thymine DNA glycosylase): (TS25, RNA in situ) PMID:23920106
- Bmi1 (Bmi1 proto-oncogene, polycomb ring finger): (TS25, RNA in situ) PMID:21905163; (TS25, RNA in situ)
- Snai2 (snail family zinc finger 2): (TS25, RNA in situ); (TS25, RNA in situ) PMID:21905163
- Rspo1 (R-spondin 1): (TS25, RNA in situ)
- Kit (Kit proto-oncogene receptor tyrosine kinase): (TS25, RNA in situ) PMID:21905163; (TS25, RNA in situ)
- Crabp1 (cellular retinoic acid binding protein I): (TS25, RNA in situ) PMID:21905163; (TS25, RNA in situ)
- Lrp6 (low density lipoprotein receptor-related protein 6): (TS25, RNA in situ) PMID:21905163
